Organism: Homo sapiens
Source: miEAA, NPInter mature

microRNAs (8):
hsa-miR-28-3p, hsa-miR-3139, hsa-miR-4267, hsa-miR-495-3p, hsa-miR-515-3p, hsa-miR-548d-3p, hsa-miR-708-3p, hsa-miR-922

microRNA set: SHB
